HIST1H1B (H1.5 linker histone, cluster member)
Homo sapiens, RegNetwork

Targets (7):
- CDK2 (cyclin dependent kinase 2)
- EHMT2 (euchromatic histone lysine methyltransferase 2)
- L3MBTL1 (L3MBTL histone methyl-lysine binding protein 1)
- LOX (lysyl oxidase)
- MELK (maternal embryonic leucine zipper kinase)
- RPS6KA5 (ribosomal protein S6 kinase A5)
- SIRT1 (sirtuin 1)
